Organism: Mus musculus
Source: miEAA, miRWalk Diseases mature

microRNAs (4):
mmu-miR-137-3p, mmu-miR-124-3p, mmu-miR-146a-5p, mmu-miR-137-5p

microRNA set: Brain Neoplasms
